Relations of Homo sapiens SLC9C1 in curated interaction databases, through Pathway Commons

SLC9C1 interacts with OBSL1 (BioGRID) [PMID 31343991]; SPAG5 (IntAct/BioGRID) [PMID 27173435].